transcription factor TFIIIC complex
Xenopus laevis, Gene Ontology annotations

A heterotrimeric transcription factor complex that is involved in regulating transcription from RNA polymerase III (Pol III) promoters. TFIIIC contains three conserved subunits that associate with the proximal Pol III promoter element, and additional subunits that associate with sequence elements downstream of the promoter and are more diverged among species. It also functions as a boundary element to partition genome content into distinct domains outside Pol III promoter regions.

Identifier: GO:0000127
Parent terms: is a RNA polymerase III transcription regulator complex
Aspect: cellular component
Evidence codes: IEA electronic annotation

Genes annotated directly (2):
- gtf3c4.L (general transcription factor IIIC subunit 4 L homeolog): part of, IEA
- gtf3c5.S (general transcription factor IIIC subunit 5 S homeolog): part of, IEA
